Organism: Homo sapiens
Source: GenCC gene-disease validity submissions

Genes (1):
- B3GALNT2 (beta-1,3-N-acetylgalactosaminyltransferase 2): moderate (autosomal recessive, Ambry Genetics); strong (autosomal recessive, Genomics England PanelApp); strong (autosomal recessive, Labcorp Genetics (formerly Invitae)) PMID:23453667 PMID:24084573; definitive (autosomal recessive, G2P) PMID:23453667 PMID:29791932; 2 more

Disease: muscular dystrophy-dystroglycanopathy (congenital with brain and eye anomalies), type a, 11
Identifier: MONDO:0014071
